Gene set: Arthralgia
Species: Homo sapiens
Database: Harmonizome dataset CTD Gene-Disease Associations
Description: Joint pain. (Human Phenotype Ontology, HP_0002829)
Link: http://ctdbase.org/detail.go?type=disease&acc=MESH:D018771
Set type: disease
Association: gene-disease associations by manual literature curation
Measurement: association by literature curation

Genes (412):
MVK, CSF3, TNF, CASP3, IL6, IL1B, ABCB1, BAX, BCL2, CYP3A4, JUN, CCL2, CAT, SOD2, CXCL8, IFNG, NFKB1, CASP8, SLC22A7, DDIT3, BCL2L1, NOS2, ICAM1, AKT1, CDKN1A,
VEGFA, HMOX1, MPO, GSTT1, NQO1, RELA, IL10, ABCC3, IL4, XDH, ABCC1, SLC22A2, GSK3B, IL1A, PARP1, PPARG, IGF1, PTGS2, VCAM1, CASP9, RB1, CYCS, MAPK1, ABCC4, POR,
AGT, CDK2, ABCB11, MAPK3, FOS, CCN2, UGT1A1, PLAT, MAPK8, ERBB2, SERPINE1, CTNNB1, MMP3, NFKBIA, TGFB1, CES2, CXCL10, GSTP1, REN, CDKN1B, HSPD1, HSD17B4, ABCC2, CCND1, GSTM1,
HSPA8, MMP9, H2AX, EGR1, CLU, FAS, CYP1A1, IL2, CXCL1, MYC, ALDH1A1, CD44, ABCG2, FDFT1, BIRC5, AIFM1, NR1I2, S100A9, TP53, GADD45A, LMNB1, NR3C1, NOS3, MMP2, CCL3,
GLDC, PLA2G4A, HSPA5, IGFBP3, COL1A1, PHYH, LDLR, CYBA, MAPK14, ALB, ACO2, SERPINB2, STAT3, UNG, CCL5, POMC, HSF1, FASLG, SOD1, IKBKB, MMP13, F3, XBP1, NAT1, XIAP,
LCN2, TIMP1, SLC22A1, UGT1A6, PPARA, HMGB1, TNFSF10, HSPA1A, TIMP2, CYP2E1, VCAN, EGFR, TNFRSF10B, NAT2, CYP2C8, PPP3CA, PRDX2, BID, LOX, PRC1, CCNB1, DBI, GSR, HMMR, GCLM,
CALR, ATP2A2, OSBPL10, ATF3, HERPUD1, STMN1, TIMP3, PCNA, HSD11B2, EPO, GPX2, THBS1, GCLC, HIF1A, RAC1, SERINC3, CYP1A2, CYP2C9, SAT1, CFLAR, TOP2A, G6PD, EDN1, FANCL, COL3A1,
CYP3A5, GPX3, EDNRB, FMO2, TGFB2, BAK1, ODC1, IL12A, E2F1, AKR7A3, CTSB, MCAM, ATF4, CDK4, ID2, TAC1, C3, FGA, EIF2AK3, TACC3, ALAS2, NDUFS8, PTGS1, ECHS1, SLC16A1,
EGF, CP, ATF5, OAT, PRL, BMP4, SLC22A6, NR1I3, KIF4A, TJP3, CYP3A7, ECI1, SLCO1B1, APP, IL12B, HMGN3, BRD2, FN1, PPARD, RPS6, COX6A1, NUDT4, CASP2, ABCA1, BIRC3,
HSPA9, TYMP, BMP7, TNFRSF1A, S100A8, BSCL2, EPCAM, CDK1, PDIA4, KCNK1, PTK2, SLC22A9, SMAD7, MMP1, RAD50, SCD, KLF5, HSDL2, BCL2L11, BIRC2, BAD, IGFBP4, SFXN1, TFAP2A, ASL,
BIN1, APOE, TLR4, LEP, DKK1, VIM, SPP1, CDK7, PPP1R15A, ETFB, HADH, GJB1, MCL1, IL1RN, NPY, CASP7, ERN1, BRCA1, HSPA1B, CDK5, COL4A2, EIF4EBP1, JAK1, TRIM2, ARL6IP5,
SELE, PGRMC1, PDPK1, DUSP1, SGK1, BGN, ISYNA1, DCXR, DHCR24, PLK1, AIF1L, UGT1A3, ZFP36L2, HSPB1, CHEK1, HMGCS1, SORT1, MELK, CCNE1, TF, FOXO1, EFNB3, TOB1, MUCL1, MAPK9,
UGT1A8, CTSD, CKAP2, DEPP1, TMEM97, BUB3, SNAP29, FOSL1, MSMO1, HPGD, DPYD, HSP90AA1, AURKA, KCNJ16, ACIN1, NCOA3, A2M, PRKCD, MBP, GEM, ADD3, CSNK2A1, ACADL, FGFR1, MMP14,
CA3, MAP2K4, GAMT, STAT6, CSF2, DNASE1, SLC22A8, HMGCS2, TYMS, CTSL, CTH, RELN, IL1R1, SLC3A2, PCCB, ATP7A, THNSL2, IGFBP5, SPARC, NFIB, INS, CCAR1, SELP, CALCA, ITGB4,
KIF3A, HBEGF, SDC2, VCL, TBX21, NGF, BNIP3, MKI67, TNFSF11, NFE2L2, CASP6, RACGAP1, NFATC4, CD81, SEC31A, CYP19A1, LBP, TNFRSF11B, JUNB, RAI14, NDUFA3, H2BC4, GAPDH, BBC3, SULT1A1,
APOA1, PON1, CXCL2, GDF15, MAD2L1, ADRB1, ID3, CYBB, FCGR2B, NEDD9, VWF, STAT1, INA, AACS, YBX3, TLR2, NPPB, GADD45B, GAST, SLC7A11, MAP2K2, HNRNPAB, DBT, ABCC6, MYO6,
RRM2, AADAT, FADS1, SRXN1, CCNB2, SGK2, CCNH, STAP2, AKT2, PDIA6, C1S, TUBA1A
